Set: MP_INCREASED_IGG2B_LEVEL
Species: Mus musculus
Database: MSigDB 2026.2.Mm, Mammalian Phenotype Ontology
Description: greater than normal immunoglobulin class G2b level
Exact source: MP:0008501

Members (44):
Abcb1a Ash1l B3gnt5 Btla Cabin1 Cd209b Cd79a Ch25h Clec4a2 Crtc1 Cyld Dlk1 Fas Fasl Fcgr2b Ftx Gapt Igha Ighg1 Il13 Il13ra2 Il2 Il2ra Il6st Lgals2
Lyn Mgat5b Mir150 Mysm1 Npy1r Nudcd3 Pdcd1 Pkn1 Pld4 Rgs13 Tank Timd4 Tnfrsf21 Tnfrsf9 Tnip1 Unc93b1 Zap70 Zc3h12a Zscan10
